Organism: Homo sapiens
Source: Gene Ontology annotations
Aspect: molecular function
Evidence codes: IDA direct assay; IEA electronic annotation

Genes annotated directly (1):
- GOT1 (glutamic-oxaloacetic transaminase 1): enables, IDA PMID:27827456; IEA

GO term: (2S)-2-aminobutanoate:2-oxoglutarate transaminase activity
Catalysis of the reaction: (2S)-2-aminobutanoate + 2-oxoglutarate = 2-oxobutanoate + L-glutamate.
Identifier: GO:0120554
Synonyms: 2-aminobutanoate transaminase activity
Parent terms: is a transaminase activity
